# Riddle syndrome

Organism: Caenorhabditis elegans
Source: Alliance of Genome Resources disease annotations
Evidence codes: IEA electronic annotation

A syndrome that is characterized by increased radiosensitivity, immunodeficiency, mild motor control and learning difficulties, facial dysmorphism, and short stature, and that has material basis in homozygous or compound heterozygous mutation in the ring finger protein 168 (RNF168) gene on chromosome 3q29.

Associated genes (1):
- T02C1.2 (RING-type E3 ubiquitin transferase): implicated via orthology, IEA based on RNF168 (Hsa), Rnf168 (Mmu)

Identifier: DOID:0090113
Synonyms: radiosensitivity-immunodeficiency-dysmorphic features-learning difficulties syndrome; RIDL; RNF168 deficiency; RNF168-related condition
Parent terms: is a autosomal recessive disease; is a syndrome; is a primary immunodeficiency disease; is a learning disability; is a Craniofacial Abnormalities
